Organism: Homo sapiens
Source: DIANA-TarBase v9

Targets supported by HITS-CLIP (74):
ADAM23, ADCY1, ADGRB3, ADSS2, ANK3, AP3B1, ARPC1B, BAG4, BOC, CAMK1D, CASC3, CEP41, CLASP1, CNOT1, CREB1, CRYBG3, DEPDC5, ELOVL6, ENSG00000284292, EPB41L3, FNDC3A, FUT8, GIGYF2, GPHN, GPR137C,
GRIA4, GRM1, GUCY1A2, GUCY1B1, HMGB1, KALRN, KCND2, KIAA1217, KLF9, LRRTM2, MBNL1, MED13, MED30, MEF2C, MEX3B, NDRG3, NEGR1, NRBP1, NUCKS1, PDHB, PIGT, PIK3CA, POLR3A, PPFIBP1, PPP2R2B,
PRPF8, PSMD1, PTCD3, PTPRZ1, RYR2, SAMD4A, SBNO1, SLC17A6, SLC49A4, SLC6A8, SMC6, SORBS2, SRGAP1, THRB, TRPC5, TSPYL2, UBR3, UPF2, USP47, WASHC4, YWHAQ, ZFAND5, ZNF652, ZNF821

Targets supported by HITS-CLIP, PAR-CLIP (7):
- FAR1 (fatty acyl-CoA reductase 1)
- TNPO1 (transportin 1)
- WSB1 (WD repeat and SOCS box containing 1)
- PPP2R2A (protein phosphatase 2 regulatory subunit Balpha)
- ZMYND11 (zinc finger MYND-type containing 11)
- LATS1 (large tumor suppressor kinase 1)
- ZEB2 (zinc finger E-box binding homeobox 2)

Targets supported by PAR-CLIP (196):
KLF3, UBE4A, PGAM1, GATAD2B, CNN3, GCH1, ZBTB20, ACSL4, TSC22D2, VRK1, SIK2, WBP2, TP53, PDZD8, LOC128125822, ASNSD1, ARPC5, PDIK1L, ZFP36, HAPSTR1, KIF3B, TNRC6A, TBC1D14, SSU72, CSNK1G1,
PANK3, CD200R1, POLG, ATP6V0D1, XIAP, WDR1, NFIA, POLR2B, GOLGA4, YTHDF3, ZNF24, CNPY2, SLAIN2, NR3C2, KMT2E, BTBD3, TGS1, ANXA6, ACOT7, ADPGK, ERH, NUDT21, TRA2B, ZNF281, UBAP2,
ZNF318, PAN3, RMC1, CHD7, LNX2, ARL9, TAP2, LDHA, FLNB, LARP4B, TRAPPC9, CSDE1, DVL3, UBR5, EPM2AIP1, NFXL1, ELAVL1, NAE1, ZNF254, PFDN6, SAV1, INTS2, DPH3, ZBTB34, R3HDM1,
CELF1, SREK1IP1, COPA, DPY30, CIDEB, DIP2A, CTPS1, SOCS4, LONP2, MYO5A, EP300, ZBTB38, SLC44A2, AIMP1, CBX5, SLC25A4, PPP6C, TGFBRAP1, LSM14B, ALG13, WDR26, LRR1, ADNP, SMAD4, PRDM2,
AGO2, DICER1, UBE2B, RORA, ZKSCAN5, C5orf15, COL24A1, MAP3K2, RBM33, VPS11, HIPK3, ZNF549, TAB2, SAP18, PDS5A, ZDHHC21, KIAA1191, AMMECR1, LIN28B, FASTKD2, SENP1, AGPAT5, ADD2, OGFRL1, TNRC6B,
TFB1M, CCNT1, NOB1, INPP4B, ARL6IP5, TCERG1, MSI2, ITPK1, PDE4A, OVOL1, G3BP1, SNX18, MCFD2, CCNC, PJA2, RANBP9, TET2, SRPK1, TSC22D1, WNK1, MBTD1, CXCR4, ZNF562, MED13L, ZNF706,
PPTC7, PPP2R5C, SNTB2, GTPBP10, SIN3A, EPC2, NUAK1, TXNL1, SNX10, PFAS, AP3D1, GAPT, THAP1, MTPN, GNA13, ATXN7-1, USP9X, STRN3, MRPS16, ACVR2A, MSANTD7, WASL, KPNA5, TMEM33, ZNF260,
RPS6KB1, NUFIP2, CCDC6, LNPEP, OAS3, BRWD1, PRCC, MANEA, ENSG00000241489, AKIRIN1, FAM149B1, NFIC, MACROD2, CUL4B, ZNF605, SNX9, CDKN1B, RBM47, RYBP, CEBPB, MBNL2

Targets supported by qCLASH (1):
MT-ND5

microRNA: hsa-miR-190b-5p
